Organism: Homo sapiens
Source: GeneSigDB
Tissue: Stem Cell
Study organism: Human
Platform: Custom cDNA Array
Source paper: PMID 18451145, TableS11

Genes (1415):
SDC4, CLIP4, DUSP11, TMEM63A, ELL, PDPR, ZNF106, VPS9D1, AOC2, DEAF1, OPLAH, CREB3L3, SH2B2, MAPK3, ZNF174, RBM15B, ARPC1B, MYO15A, SH2D4A, AQR, ASB16, LMO7, NICN1, IFT80, TNFRSF10B,
PLEKHM1, CLEC3B, LIMD1, AK3, POMZP3, HSP90AB2P, IRS1, PHF20, TRERF1, GPR108, SFRP1, SLC35A1, THSD1, EML2, ZFR, CREG1, PRMT8, SH2D4B, DTWD1, LY96, SLC38A6, TNFRSF14, ADA, ABHD14B, TOR1AIP1,
TAF1C, NMD3, SCIN, TMSB4XP8, FAM43A, RIN2, BTG2, TRIM22, CD320, ZNF28, ZFP64, PPP1R14A, KRT17, MCCC1, ASCC1, NCKAP1, CRIPT, RAB27B, PCNP, SLC9A7, NADSYN1, MBOAT1, EDNRA, PDP2, RPS23,
C1QTNF1, HSDL2, RUSF1, PER1, ABLIM3, IFT20, MYO5A, CD74, UNKL, DNASE1L1, LRRC15, FBLN5, SUSD6, ZNF451, GYPC, ZNF692, GRTP1, SMUG1, NSRP1, GNL3L, TAF3, VWA7, NFIA, RBM33, CYP3A43,
PIGZ, ARHGAP5, SLC12A4, POMT1, SERPINF1, PTK7, SHF, NSMCE1, ANK1, MYO10, EGFR, BDH2, TERF1, LY6H, SLC7A8, COQ5, IL27, CCL25, PLEKHF1, CPA6, ARID4A, TMEM131, UGT8, TMT1A, ZC3H13,
CGB2, GABRB3, PGPEP1, UFL1, MYO7A, ZNF561, SPRR2G, PLA2G4B, ATP5MG, ACVR1, MYL5, ARHGEF18, TCAIM, MFGE8, FCF1, RERE, METTL27, FAXDC2, SEMA3C, MINPP1, LSP1, PLAGL1, GOLGA8A, PLEKHG6, RHOJ,
ZNF226, TNFRSF19, TTC17, ZNF532, STOML3, ABHD13, VCAN, PHLDA3, PORCN, IVL, DRG2, VPS8, TRAF4, KCTD18, DSEL, DKK3, OCLN, MPV17, ALDH6A1, TAP1, OR51A7, SERPINE1, HNF4G, PSG8, STOM,
TMEM267, MCC, TMEM63B, MSANTD4, CACNA2D4, LMCD1, WDR75, DYNC2LI1, COXFA4, ZNF783, TRIM46, KIAA1328, TCF7, RNASET2, SLC2A13, LRRC20, PCBP4, OR12D2, GNS, WDR70, ATP6V1H, HAPLN3, PSG4, POLR1C, ALPK1,
STAT2, SERPING1, F8, IRAK1BP1, WARS2, PPM1M, NOL3, GNAI1, TAF1, KCNJ2, FAM8A1, COL14A1, RECQL5, NBEA, DEFT1P, ERCC4, ANKRD13A, FSIP2, ANAPC2, RAB7A, NEK11, EDEM3, DLG2, PSD3, E2F7,
OR5T3, TBC1D17, POU2F1, DNAH9, TTC13, IRAK4, SPTBN1, PDGFRB, OR52R1, IRS4, ADAMTS9, KCNK2, TNFRSF10D, OR4C13, DCTN6, SMG6, CEBPD, RAP2B, TENT2, KCNJ10, LRP3, ERGIC1, NUP98, SLC22A4, H2BC8,
TMEM87B, FGF9, EFHC1, TMEM40, FHL1, PLCD3, GAMT, DPPA4, STAT5A, TRIAP1, AGK, ISCU, KLHL29, ZNF449, PRDM11, ZNF334, CCDC71, BLOC1S2, STC2, CTSC, GPRC5C, ZFAND5, SLC14A2, PF4V1, NBR1,
GTF2IRD2, TARDBP, EIF4G3, GTF2H5, PANK1, GAB1, AMY2B, KLHL24, HMCN1, CASP1, SPMIP8, CASP2, TKFC, PON2, LAYN, PTPRU, DORIP1, KIF21A, GAPVD1, PPM1D, RCBTB1, SLC39A7, COG5, EPB41L3, ARID5B,
SMPDL3A, GALNT11, CTSZ, PSG3, FLNA, ARSA, MYH14, ZNF609, THUMPD3, SIRPB1, PPP1R3C, NOL8, MRPL27, GNPAT, MPP7, SP2, MIDEAS, SIPA1L2, QPRT, SESN1, OSER1, CDH13, CDKL2, CCDC62, GABBR1,
USP32, SRBD1, SYT1, HHAT, IFIH1, CARF, SCRIB, ADAMTS2, BAG2, SUPT3H, OR10C1, MAPK8IP2, SLC23A2, KIAA0319L, BLCAP, RNH1, IPO4, CD34, TLCD5, ARF1, ASB3, DACT3, MYLK, TMEM263, ATG4A,
PSTPIP2, ZNF337, SLC25A23, HFE, ATM, BICD1, ABCC4, MMP2, AGO1, TBC1D10C, BIRC7, IDS, NXPE3, HEATR5B, KRT16, RHOF, GSTZ1, ITGAD, CCS, MRPS14, ZNF426, ABL1, TANC1, ZNF253, NPEPL1,
CCNG1, APOE, STAT3, GLB1L, TOB1, BBS5, CHD9, AGO4, INTU, TFDP3, APBB2, MDM4, TRIM32, ZNF780B, PRRG2, CCDC24, DZIP3, C8orf44, PDE4C, MAP2K4, LIPT1, TM7SF3, HIBCH, PATJ, RALGDS,
FRAS1, SOSTDC1, SYNPO2, CDC42, CHD3, ZMYM4, GCFC2, TIMP3, SBNO1, FAS, CFAP410, PRDM2, MAGEA8, CRADD, BANK1, ZNF33B, MOGAT1, TTBK2, ADGRL2, ITPKC, PSG9, POU2F2, SLC25A45, PPP1R12B, ACTR8,
RAD52, FNBP1L, IGFBP4, CFB, BLOC1S6, FSTL4, EPHA4, GH1, GOLGA8B, NID1, MAP4, H2BC21, CABYR, SIDT2, TMEM65, PRG4, DNASE2, P4HA2, ZNF189, EID2B, DDOST, NF1, LLGL1, APBB3, CBLB,
TCTA, MTFR1L, FAT4, ARVCF, ATP7A, MED11, RSPRY1, UBE2H, MAST4, ZNF746, PCDHGA10, ADAMTS7, RNF44, B3GNT1, DNAH1, UGCG, FAM3C, LURAP1L, ZNF436, IKZF4, OR4F21, CASKIN2, VPS37A, TRIM3, NEU1,
MON1B, TSC22D3, WHRN, HIPK3, ATF1, TMEM45A, GALNT5, VDAC2, EPHA5, CLDN15, FAM120C, TMEM230, SNHG8, ABCB6, SLC1A7, CASC2, PPCS, MZF1, YPEL5, DHRS7, CSH2, APOL2, PPP4R3A, RAB11FIP2, PTGES,
PDE4DIP, CD46, ZC3H12A, EMILIN1, RNF6, C8orf74, KCNG4, SLC28A1, CLN5, ABCD3, LRCH3, ZNF491, ST6GAL2, IL37, ARHGEF3, FOCAD, CASP10, AK1, PGLYRP4, MLLT6, CCN1, CACNG8, ANKHD1, PFDN6, SLC4A11,
SLC38A3, ZFP90, SCML2, ANKRD29, NLGN1, MVB12B, VDR, CHST2, CPNE3, SNRPN, ZC3H7B, PPFIBP1, GAL3ST4, PSG5, SUSD1, CNNM4, APMAP, ABL2, TMEM63C, CYB561A3, AP1S1, SULF1, NAP1L5, C2, APLP1,
SQSTM1, C1RL, PCGF2, GKAP1, RELCH, ITM2B, KIAA1217, DENND2D, SUSD2, GALNT15, ZNF611, MICU3, SH3D19, CUL3, IDUA, GRID2, ASAH1, ERGIC2, TMEM68, DYRK1B, CALCOCO1, RBBP9, CD177, SSTR1, CFLAR,
TIGAR, EZH1, NR1D2, PCDHGC3, MFSD1, PIGS, RB1, MEST, SIRAL2, BRD4, GDF10, FAM27C, PPP1R13B, RGPD5, ZNF596, CYP2S1, LAMB2, CD302, SALL2, ABCC9, MYNN, CPEB4, JTB, RGS20, CPSF4,
ELK3, CTBS, CRISP3, ZMAT3, TMEM254, MCL1, MISO1, OLFM1, SLC30A9, SERGEF, ECE1, TCEAL4, DIS3L, TSHZ1, SMAD5, SLC66A3, ECHDC2, FOLR3, PHC1, WDFY1, PSG1, ACBD4, WDR7, LRP5, LMBR1,
TP53I3, NR0B1, CD151, PTPN6, UTS2B, UBTF, PLPP5, NBPF11, MKNK2, EPS8L2, INHBB, NOP53, C6orf136, LAMC1, FCAR, OSMR, WBP1, IFNAR1, MOCS1, CTF1, KLHL3, ICAM5, CSNK1A1, USP30, ZNF558,
MAP1LC3A, SOCS6, CHCHD6, DAPK1, HAS3, FBLN2, MOSMO, GSTM5, DHRS3, PSG7, TPP1, MAP3K1, FHL2, ZNF79, UBE4B, ST7, PAK3, TRAPPC6A, MMP16, PIANP, SON, SENP5, PPM1J, LRPAP1, BICRAL,
LRSAM1, CYP1B1, HACL1, NAGPA, DHRS1, AP4B1, SBF2, YPEL3, NAV3, CHM, TEP1, CYP3A4, GADD45A, PRKY, IDH3A, NPR2, WIPI2, TSLIG3C, PVT1, LRP10, EDEM2, QTGAL, PPP2R5C, DNAAF4, LYST,
DENND4C, WBP2, SF3B1, ZNF512, EMC2, PABPC4, RHOBTB3, ATOSB, BET1, CNNM1, RBPMS, RNPEP, KMT5B, SLC37A4, SPN, CTSK, AAK1, KCNK1, ESPN, STK40, HKDC1, ZNF251, ASCC3, TNFRSF11B, PTPMT1,
TSPAN6, SULF2, DENND2B, COBLL1, OGFRL1, ANAPC1, INTS6, MR1, S100G, SVIL, SRPK1, PPP1R11, RAB1A, PCCB, FAM53C, PPP2R1B, IGHA1, DUSP1, TGFBRAP1, FAP, STK17A, HBP1, HPS4, LIF, DPY19L2,
LRRC46, CPD, INSM1, CRYZL1, CEL, ARMC10, AIG1, CTTNBP2, CEP135, MOB3C, BPNT1, LUC7L, CFH, CBARP, SGIP1, SUGCT, BRPF3, PRDM7, LETMD1, ENTPD7, PHTF1, COL8A1, ARID1B, CARM1, LRIG3,
AHNAK, GMPR2, ITGB7, BAALC, KRTAP4-5, OR13C9, WASF1, DUSP14, CD109, ABI3BP, TINAG, EVC, RRAGB, CALU, MTMR10, PLA2G4C, PRELP, FKBP9, SZT2, SH3RF2, UGT2B11, H2BC5, SLC7A9, MIMS2, LRRC2,
COMT, RILP, CIPC, GGT1, RNF111, DPYSL4, PHPT1, FCER1A, HSPG2, S100A3, STAT1, LAMB3, FUCA1, ABLIM1, ELL3, FCGRT, ABCA1, KCTD1, DEPDC7, GALNT2, H3-3B, KRTAP1-1, SOD2, ZNF345, RNF32,
PRKRA, ACE, STK11IP, TRUB1, NFKB2, IGF1R, GYPE, SMAD2, L1CAM, PSG11, GBE1, EPAS1, PACSIN3, SGK3, PCYT1B, HID1, PCDHB14, CAPN3, VRK3, RASAL2, BMP2K, RHOQ, DNAJB14, VPS13C, LBH,
RGL1, CEACAM3, SYT10, MTCL1, ZNF614, RSAD1, VAMP2, TTC9B, BCL2L1, MAP9, KMT2C, SEC22B, SCEL, PCDH1, RBBP6, TTLL3, NRDE2, ZNF10, TRIM2, PPM1K, PDZRN3, SAMD9L, ZBTB20, CHRM2, OR5V1,
TLE4, MROH6, RPL5, SLC16A4, PKD1, KIAA1586, ZC3H6, PTAR1, PSG2, AR, USP15, TNS3, CCDC43, FAM124B, OMA1, SULT1A3, ITFG1, RNF13, NINJ1, CLK4, RRM2B, PPARG, CASP9, RANBP2, PDCD4,
PPP4R2, PYCARD, DYNLT3, CGREF1, HSPB8, SNCA, DST, SLC52A1, BCL2L14, OPA3, MMP11, KANSL1, PDK4, ABCC6, CCDC186, SESN2, ZKSCAN1, TM6SF2, DHRS2, ALDOC, CRTC1, MYO9A, AARS2, FAM89A, CCDC51,
TBC1D2, CMTM6, HAPLN2, ZNF341, IL17RA, ISYNA1, SLC22A3, PLTP, RBM18, PRSS12, TCP11L1, CEND1, OSBPL1A, PTP4A1, APOBEC3C, ARRB2, PHKB, IGKC, ZNF556, CORO6, IFIT1, SLC9C2, SERPINE2, ANAPC4, DAB2,
PAQR3, CLBA1, DCUN1D3, TMEM67, ZBTB7C, GANC, PTGER3, EIF4A2, HSD17B14, MED18, BTN3A1, CITED4, TMEM161A, KRTAP4-4, FERD3L, SH3YL1, CA1, IL1RAP, VSIR, PHF21A, GHR, TBC1D9, ETF1, CSMD2, DCN,
NEK6, TAF11, PTBP3, KIRREL3, TAT, ZCCHC4, MST1, CBFA2T2, RTN2, FBLN1, CAB39L, CHRNG, IGBP1, ABHD4, GNPTAB, CDH18, IL12A, SPATA25, TSR3, PACS1, UTP15, FA2H, CERT1, C4orf33, MFHAS1,
NCF1, ABHD14A, ZNF667, FAM27E3, WDFY3, UTF1, HUWE1, TBC1D8B, USP36, HIPK4, CEP126, TNK2, APOL6, NOTCH3, ZNF501, CMKLR1, ADRA2A, CNKSR2, CLN3, EIF2A, SNED1, TTTY7, TMEM168, MIR1-1HG, CGRRF1,
INPP1, ZFPL1, CCNG2, SIM1, GLIS2, ADGRA2, ZNRF1, SIRT5, MAPK6, WDR55, ZNF658B, CDIP1, DGKA, STARD5, MARVELD3, OR52M1, SLC67A1, PODNL1, KIF26B, AMOTL2, NEDD9, NKIRAS1, TESK1, CES2, OAS2,
MAGED4, SLC43A1, CAST, ALDH3A1, HSPA4L, WDR62, OSTM1, TNS1, MBD5, ARL14EP, CYFIP2, IFT172, KITLG, ZNF652, DDB2, MAEL, METTL8, NF2, SVEP1, MPI, PITRM1, TMEM59, RAB40B, CYB5D2, PYGL,
PLCB4, ASB10, VPS41, SIL1, ZFPM1, TNFRSF10A, LENG1, DPH6, ETV3, MMP14, VPREB3, HBS1L, LAMA3, DNAJC4, ACO1, RMP64, ADAM23, PREPL, ZMYM5, CFAP184, KRT12, TRPV1, ETV7, DOP1A, CASD1,
SOCS5, AVPR2, EEF1A1, NRDC, DNAI4, ARSD, OGG1, COPG2, PIK3R1, EPN3, SERF1A, ZNF132, LRATD1, PAPPA, SPATA18, CCL1, RTL8B, TGFBR3, MAGED2, ACAD11, TICRR, FGF2, ITSN1, DUSP10, AKAP13,
IQGAP2, RUFY3, APBB1IP, TBC1D24, F10, WFDC3, DDR1, TIRAP, OFD1, VIT, SEZ6, COLEC12, AASDH, SGPP1, HS1BP3, YBX3, ST20-AS1, EFNB1, ZNG1B, SNHG32, STMN2, ZNF430, RPN2, DCTN1, CCDC90B,
DIS3, TMEM69, FEZ1, CRACR2B, TRDMT1, DMPK, RHOD, WDR43, DPH5, ZNF37A, KIF26A, PCED1A, VPS13B, STRIP2, GPC1, ARRB1, WNT5A, ACHE, TIAM1, CST3, WDR35, ZNF619, RSPO2, SUSD4, NUAK2,
RETNLB, UBQLN1, OR2A9P, RNF213, PARD3B, IGFBP3, CCDC106, GDF15, SELPLG, SNAP23, MON2, SCRT2, IQCN, MOAP1, PTPN1, ARHGEF9, CTSF, KLHL12, VWA8, BMP5, ATP6V1G2, AGRN, AFF4, ZER1, ADAMTS16,
CCZ1B, PLD1, RWDD3, PILRA, NT5DC1, MTMR1, MAN2B2, SURF1, LUZP1, DPM3, HIRA, MUC4, IGFBP7, TASOR, PML, LAMA4, GAD1, SOWAHA, GPR137B, PGF, MITF, CALD1, NECTIN3, CTSB, REV3L,
AKR7A3, SPACA9, ERCC6L2-AS1, FRG1, CNTNAP2, HDAC10, SDC1, MARF1, YIPF6, NDUFAF5, CRYL1, LITAF, POLR3H, SPTSSA, TENM2, COL4A5, VWCE, ZFYVE1, DDO, ZNF14, ZNF384, GNGT1, TSKU, NEU4, CRYAB,
SCN2A, MDM2, GAS7, SLC26A11, PCGF1, FKBP10, SUPT7L, CCL2, ZC3HAV1L, USP33, MEMO1, PIDD1, WAC, GTF2I, LRRC73, LRRC32, BBC3, CYBA, NUDT2, C1R, OTUB2, DDR2, GPS1, UNC13A, LRRC27,
DUSP4, TMEM25, RAB11FIP3, PTPRR, KCND3, ATP5F1C, GRIA3, CYB5R2, MAMDC4, PLGLB1, PIP5K1A, ROM1, ADAMTSL1, TTLL10, MRPL55, ORMDL1, MEGF8, GPM6B, CEACAM8, TMEM35A, RPL24, DIABLO, ATP10B, ZNF658, INHBA,
ADAM33, TTLL1, TGS1, LYL1, ANKRD20A11P, ANKRD28, TMEM79, TGFBI, IGSF21, ALDH1B1, GEMIN8, TTTY17A, CLN8, CAP2, IPO11, CPA4, RAB28, OPHN1, ZFYVE28, ADIPOR1, ETFRF1, ST7L, GPD1L, SLC27A1, COL13A1,
RRAD, ANKRD13B, STARD10, ENPP4, AVIL, SLC35E2A, ZMYND8, WDR41, MYO5C, BTN2A3P, KRR1, TRIM13, CD82, C7orf25, CAT, ZBTB48, MAPT, AZIN2, PIK3R3, KRTAP1-5, PTPN23, YAP1, NDRG4, VAMP1, THRB,
ADAM9, ACADS, FTL, SPRR4, HSD3B1, DNAAF1, PPFIBP2, CCDC85A, NUDT18, FMNL3, ZBTB16, VARS2, TMEM140, ISY1, TRPT1, TM7SF2, MASP1, RPS27, RTTN, RUSC1, ESRRB, TP53INP1, LHPP, SH2D6, LZTFL1,
L2HGDH, RPS27L, NFATC1, PLA2R1, ADGRE2, HLA-C, NFAT5, TRAF3IP3, SYT11, MYO6, GDPD5, DNAJB9, RPLP0P1, SLC16A10, TNFSF14, ANGPTL2, PNCK, SYTL1, LRP1, ALDH3A2, DNAJC17, ARHGAP23, CPNE8, PPIL2, RIC1,
ITGBL1, ERBIN, BMP1, LDLRAD2, ZNF669, TMEM248, CAVIN2, EDIL3, SPIN2B, CPN2, KRIT1, CRYZ, MMP12, CSDE1, DGCR5

Signature: StemCell_Kumamoto08_2005genes
Supplementary Table. S1 Up-regulated genes by nutlin-3a-induced p53
